Organism: Caenorhabditis elegans
Source: Gene Ontology annotations
Aspect: biological process
Evidence codes: IDA direct assay; IMP mutant phenotype; TAS traceable author statement

Genes annotated directly (3):
- acn-1 (Inactive angiotensin-converting enzyme-related protein): acts upstream of or within negative effect, IMP (occurs in seam cell; happens during WBls:0000038) PMID:14559923
- eff-1 (Protein kinase domain-containing protein): involved in, IMP PMID:11879640; IMP PMID:15341747; IMP PMID:18550714; IDA PMID:24725407
- unc-71 (Disintegrin and metalloproteinase domain-containing protein unc-71): involved in, TAS PMID:8970152

Complexes and other annotated entities (1):
- EFF-1 complex: involved in, IDA PMID:24725407

Further genes annotated to more specific terms (2):
C26D10.7 aff-1

GO term: cell-cell fusion
A cellular process in which two or more cells combine together, their plasma membrane fusing, producing a single cell. In some cases, nuclei fuse, producing a polyploid cell, while in other cases, nuclei remain separate, producing a syncytium.
Identifier: GO:0140253
Synonyms: cell cell fusion; plasma membrane fusion
Parent terms: is a cellular process
Child terms with annotated genes: syncytium formation by cell-cell fusion (3)
